microRNA set: lipoxin A4 metabolic process (GO:2001302)
Species: Homo sapiens
Database: miEAA, GO Annotations indirect mature

microRNAs (1):
- hsa-miR-522-3p
